Organism: Mus musculus
Source: UniBind robust binding sites (part 4 of 5)
Method: ChIP-seq peaks with a well-placed motif match, within 1000 bases of a transcription start site; from most of the collection's experiments

Genes with a site, most supported first, continued:
Gpr141, ENSMUSG00000105238, H2ac15, H2bc15, ENSMUSG00000105580, Exoc2, Foxc1, Wrnip1, 1700011B04Rik, Cage1, Gm47067, Nedd9, Gm48570, Gm47460, Ptpdc1, Prelid1, Rab24, Grk6, Tifab, Ctla2a, Gm49391, Cdc14b, Gm47250, Tent4a, ENSMUSG00000112964,
ENSMUSG00000077337, Arb2a, ENSMUSG00000114055, Naip2, Mast4, Sgtb, Trappc13, Trim23, Shld3, Elovl7, Gm17509, Nnt, ENSMUSG00000116207, Tcstv4, Gm48860, Ngly1, Gm48163, Gm23502, Gm37590, Rps24, Gm47921, Arhgef3, Gm17940, Ear-ps10, Parp2,
Rpph1, Gm49038, Ear14, Lrp10, Acin1, Ngdn, Zfhx2, Gm8894, Psme1, Cab39l, Setdb2, ENSMUSG00000097997, ENSMUSG00000098626, Mir6541, Fam167a, Xkr6, Esco2, Ccdc25, Stmn4, Gm17233, Gm49131, Med4, Commd6, Ubac2, ENSMUSG00000102112,
Rpl37, Rictor, ENSMUSG00000088803, ENSMUSG00000115554, Gm22208, Gm49195, Polr2k, Spag1, Gm10384, Ubr5, Gm49312, Azin1, Slc25a32, Dcaf13, Angpt1, ENSMUSG00000097805, Gm9920, Derl1, Ndufb9, Tatdn1, Adcy8, ENSMUSG00000101132, Gm37042, Zfp707, ENSMUSG00000116120,
Grina, ENSMUSG00000115946, Hgh1, Hsf1, Bop1, Zfp7, Gm49527, Rbfox2, Ncf4, Gga1, Sh3bp1, Gm49510, Polr2f, 1700088E04Rik, Dnal4, Nptxr, Rpl3, L3mbtl2, Tob2, Ccdc134, ENSMUSG00000075511, Parvb, Gm49539, Plxnb2, Rabl2,
Abcd2, Prickle1, Spmip11, Ddx23, Drc2, Arf3, Bin2, Krt80, ENSMUSG00000106412, Itgb7, Myg1, Zfp385a, Gm37322, ENSMUSG00000005983, Ift38, ENSMUSG00000103481, Pam16, Mettl22, Clec16a, A930007A09Rik, Nde1, Marf1, Mapk1, Tmem191, Smpd4,
Prodh, Dgcr8, Abcc5, Psmd2, Fam43a, Rnf168, Tnk2, Sec22a, Gm49728, Parp14, Iqcb1, Cfap91, Timmdc1, Boc, Mir3081, Btla, Tfg, 1700022E09Rik, Riox2, Gm49604, ENSMUSG00000084746, Gm2349, Mir155, Gabpa, Atp5pf,
Gm22808, Gm49626, Mx2, B230307C23Rik, ENSMUSG00000097874, Rsph3b, Gm49719, ENSMUSG00000023809, Gm6553, Rsph3a, Gm1604a, Gm49959, Zfp994, Pkmyt1, Prss21, Tbc1d24, Gm50022, Tsr3, Gnptg, Smim29, ENSMUSG00000116884, Gm49803, Srpk1, Stk38, Gm50226,
Abcg1, Zfp871, ENSMUSG00000091968, Zfp81, Angptl4, Daxx, Zbtb22, Rgl2, H2-Eb1, Ppt2, Gm20460, Fkbpl, Cfb, Cchcr1, Tcf19, Mrps18b, Ppp1r10, ENSMUSG00000092368, H2-T23, Gabbr1, Supt3, Cdc5l, B230354K17Rik, AI661453, Cimip3,
Taf8, Trem4, Trem1, Adgre4, Vav1, Tmem232, Txndc2, Twsg1, Washc1, Zbtb14, ENSMUSG00000117069, Gm49905, Lpin2, Gm18068, Xdh, Eif2ak2, ENSMUSG00000117375, Map4k3, ENSMUSG00000054957, Haao, Lrpprc, ENSMUSG00000117361, ENSMUSG00000117582, Mpp7, ENSMUSG00000117536,
Zfp35, ENSMUSG00000091561, Sft2d3, Prob1, Slc35a4, Apbb3, Pcdh1, Eif3j2, ENSMUSG00000093208, Pggt1b, ENSMUSG00000118116, Dtwd2, Gm16283, Lox, ENSMUSG00000093026, Mir378a, Bvht, Adrb2, Gm9949, Mppe1, Afg3l2, Seh1l, Gm26910, Lipg, Pstpip2,
Gm50419, ENSMUSG00000117739, Pitpnm1, Eif1ad, Banf1, Capn1, Batf2, Rasgrp2, ENSMUSG00000099923, Taf6l, Uqcc3, Snora57, 1810009A15Rik, Mir5136, Gm49416, Asrgl1, ENSMUSG00000024658, Gm50343, Mir6993, Ak3, Insl6, Ermp1, Acta2, Gm50257, Pank1,
ENSMUSG00000087579, Tnks2, Ffar4, Hoga1, Gm16541, Bloc1s2, Slf2, ENSMUSG00000117848, Armh3, 4930505N22Rik, Gm24610, Neurl1a, Stn1, Gsto1, Tcf7l2, Dclre1c, Sec61a2, ENSMUSG00000085818, Gm13391, Gm38386, Rbm17, ENSMUSG00000080801, Rsu1, Cacnb2, ENSMUSG00000075525,
Gm38257, Carlr, Acbd5, Gm13415, Nsmf, ENSMUSG00000092845, Traf2, Bmyc, Surf6, Gm23969, Gtf3c5, Ttf1, Sptan1, Miga2, Dolpp1, Ncs1, Lcn2, Eeig1, St6galnac4, Sh2d3c, ENSMUSG00000086904, Morn5, Ndufa8, Strbp, Mir5129,
ENSMUSG00000098367, ENSMUSG00000099117, 1700057H21Rik, Stam2, ENSMUSG00000086578, Gm37747, Gorasp2, Gm26558, Hat1, ENSMUSG00000086546, Mtx2, Nfe2l2, E030042O20Rik, Ift70b, ENSMUSG00000081801, Or4c123, Psmc3, Acp2, ENSMUSG00000086206, Tcp11l1, Qser1, Nutm1, Ivd, Mapkbp1, Vps39,
Ubr1, Sord, Itpripl1, Bub1, Zc3h6, Chchd5, Mrps26, 4930473A02Rik, Rnf24, Plcb4, Gm5535, Napb, Gins1, Scrt2, Ttll9, ENSMUSG00000089898, Pdrg1, Pofut1, Dynlrb1, Gss, ENSMUSG00000085010, Ergic3, 6430550D23Rik, Rbl1, Tti1,
Rprd1b, Actr5, ENSMUSG00000053353, Sys1, Gm11476, Pmepa1, Pmepa1os, Gm14325, Rps21, Mir3091, ENSMUSG00000098051, Ppdpf, Zbtb46, Rgs19, Pkia, Fabp5, Fabp9, Gm37389, Gm43674, Actl6a, ENSMUSG00000106584, Zfp267, Gm38357, ENSMUSG00000104166, Slc33a1,
Rapgef2, Pdgfc, Mir7011, Rfx5, Pi4kb, Adamtsl4, Mir7014, Prpf3, Gm26594, Mrps21, Gm22027, ENSMUSG00000105610, ENSMUSG00000097299, ENSMUSG00000097539, Lix1l, Gphr, Gja5, Phgdh, ENSMUSG00000106227, Atp1a1, Mab21l3, Slc22a15, Ppm1j, ENSMUSG00000000562, Gm53046,
Slc6a17, Gm12502, Atxn7l2, Tlcd4, Gm4610, Bcar3, Gm43011, Nfkb1, Slc39a8, Ppp3ca, Gm42822, ENSMUSG00000105325, Tspan5, Gtf2b, Ifi44, ENSMUSG00000105698, Gm26456, Ubxn2b, Trp53inp1, ENSMUSG00000084408, Ripk2, Parail, Usp45, Slc35a1, Zfp292,
Mob3b, Ube2r2, Fam219a, Dnai1, Gba2, Rgp1, Ncbp1, Tstd2, Alg2, Sec61b, Stx17, Fktn, Ptbp3, ENSMUSG00000046145, Akna, C630043F03Rik, Psip1, Bnc2, Plin2, Gm13282, Alg6, Sgip1, Atpaf1, Tmem69, Mutyh,
Toe1, Tmem53, Armh1, Zfp691, Foxj3, Frg2f1, Foxo6, Pabpc4, Mnmip1, Phc2, Khdrbs1, Xkr8, Smpdl3b, Wdtc1, ENSMUSG00000085009, Cep85, Pdik1l, Ldlrap1, ENSMUSG00000081136, Zfp46, ENSMUSG00000048406, Pramel12, Plod1, Lzic, Nmnat1,
Tnfrsf9, Gm23405, Pex10, Slc35e2, Tmem278, B3galt6, ENSMUSG00000106658, Cldn12, Rundc3b, Gm42686, Dmtf1, Gm29254, Pmpcb, Pus7, Agap3, ENSMUSG00000104190, Prkag2, 2900005J15Rik, Kmt2c, Depdc5, Gm43850, Ctbp1, Rnf4, Add1, Sh3tc1,
Ablim2, Mrfap1, Stx18, ENSMUSG00000107193, Qdpr, Gm43176, Tlr1, Tlr6, 9130230L23Rik, 4930425K10Rik, Gm42572, Gm18593, Gm42803, ENSMUSG00000107061, Kdr, Spmap2l, ENSMUSG00000106783, Rest, Polr2b, Noa1, Ereg, Gm19610, G3bp2, Gm43145, Ptpn13,
Rpl5, ENSMUSG00000072769, Atp5me, ENSMUSG00000118523, ENSMUSG00000106028, Ccdc121rt3, ENSMUSG00000104576, Cmklr1, Sart3, Iscu, Tmem119, Alkbh2, Oasl1, Gm13822, ENSMUSG00000094377, Gm30657, ENSMUSG00000086847, Oas1a, Naa25, Gm42838, Septin14, Rcc1l, B230377A18Rik, Gm38082, Vgf,
Serpine1, Ufsp1, Mir8116, Mospd3, ENSMUSG00000105408, A430033K04Rik, Fam20c, Get4, ENSMUSG00000098690, Eif3b, Spdye4b, Rbak, Gm43563, Arpc1b, Cdk8, ENSMUSG00000106674, 4930528H21Rik, Rpa3, Umad1, Gm45062, Cped1, ENSMUSG00000043340, Gm42547, Snd1, ENSMUSG00000104030,
Gm42895, Trim24, Luc7l2, Mkrn1, Gm10244, Trbv19, Tcaf1, Zfp786, Vopp1, A430010J10Rik, Il12rb2, Gm44130, Tlx2, Bola3, Tex261, ENSMUSG00000088849, Sfxn5, Rab43, Gm45140, Rpn1, Mcm2, Tpra1, Slc25a26, Kbtbd8, ENSMUSG00000085413,
AY512915, Irak2, Gm43912, Csgalnact2, Rad52, ENSMUSG00000097831, ENSMUSG00000093409, Gm44132, Grcc10, Rnu7, ENSMUSG00000065765, Ltbr, Tnfrsf1a, 2310001H17Rik, Gm47861, Gm43984, ENSMUSG00000108196, Pde6h, Gm7457, ENSMUSG00000107839, Ccdc91, ENSMUSG00000072660, Bicd1, Nlrp12, Gm20553,
Leng1, Gm15929, Pira2-ps1, Pira13, Dnaaf3, Zfp784, Gm45841, Zfp444, 1810019N24Rik, Lig1, Zswim9, Ccdc9, Polr1g, Nectin2, Cadm4, Gm4598, Lipe, Hnrnpul1, Shkbp1, Zfp607b, Ech1, 2200002D01Rik, Sipa1l3, Alkbh6, Sdhaf1,
Sbsn, Hamp, Garre1, ENSMUSG00000086184, Pepd, Gm44836, 1600014C10Rik, Plekhf1, AW146154, Gm20449, Siglecf, Zfp175, Gm44818, Zfp719, ENSMUSG00000108783, Ctu1, Gm18905, Med25, Cd37, Odad1, Gm45442, Tsg101, Gm2788, Gm44937, Gm6226,
Tjp1, Lysmd4, 1700112J16Rik, Mctp2, Chaserr, ENSMUSG00000069196, Gm44835, Abhd2, ENSMUSG00000108387, Gm44917, Stard5, Gm16638, Gm45838, Il16, Gm44907, Ccdc90b, Coa4, P2ry2, Gm45548, Or52i2, Or2ag2b, ENSMUSG00000109861, Nlrp10, Tmem9b, 4930431P19Rik,
Swap70, Gm45515, Lyve1, Psma1, Gm45153, ENSMUSG00000053081, Usp31, Dctn5, Palb2, Bola2, Zfp688, Orai3, Prss36, Fus, Htra1, Uros, Bccip, Mki67, Urah, Pnpla2, Chid1, Ifitm10, Syt8, Cd81, R74862,
ENSMUSG00000076944, Fadd, Mrgprf, Stxbp2, Retn, Mcemp1, Zfp958, Tubgcp3, Tfdp1, Gas6, Atp7b, Alg11, Htra4, Ash2l, Fnta, ENSMUSG00000110345, ENSMUSG00000109880, Cldn23, Aga, Spcs3, Fbxo8, Cep44, ENSMUSG00000110157, Zfp930, Mast3,
Ankle1, Zfp961, Zfp827, Gm45602, Gm45435, Inpp4b, Rnf150, Prkaca, Ier2, Prdx2, Rnaseh2a, Thsd8, Gm27168, Rpgrip1l, Fto, Lpcat2, Cpne2, Cx3cl1, Katnb1, Cmtm2a, Pdp2, Elmo3, Gm45752, Pdf, Zfp821,
Cog4, Sf3b3, Atmin, Cox4i1, Emc8, Gm27021, Cyba, Snai3, Map10, Rbm34, Itgb1, Gm17571, Endod1, ENSMUSG00000111540, Fut4, 1700012B09Rik, Chordc1, Zfp846, Atg4d, Gm8031, Gm25346, Prdm10, Ets1, Hyls1, Pate2,
Slc37a2, Gm48081, 4930546K05Rik, Gm36435, Mcam, ENSMUSG00000097617, Gm48853, Vps11, Ddx6, Tmem25, Gm48702, Mpzl2, Cep164, Plet1, Fdx1, Cib2, Rcn2, Imp3, Sin3a, Sema7a, ENSMUSG00000111147, ENSMUSG00000074256, Cln6, Dpp8, Ciao2a,
Rsl24d1, Arpp19, Gm48677, Leo1, ENSMUSG00000065037, ENSMUSG00000091147, Gm37307, Bckdhb, Gm36278, Tent5a, Cep162, ENSMUSG00000094179, ENSMUSG00000094263, Tbc1d2b, Gm28586, Ppp2r3a, Gm20661, Inka1, Rnf123, Uqcrc1, Mir6236, Acvr2b, Exog, 4930516B21Rik, Wdr48,
Gm2449, ENSMUSG00000111533, Flicr, Ppp1r3f, Gpkow, AA414768, Rp2, Araf, Ndufa1, Rnf113a1, Xiap, Sash3, Utp14a, Mospd1, Naa10, Renbp, G6pdx, Mtcp1, Brcc3, Cmc4, Rab39b, Gm25421, Mir223, Rtl5, ENSMUSG00000099287,
Ftx, Tlr13, Slc25a53, Hsd17b10, Tspyl2, Rbbp7, Tlr8, Mrpl15, Atp6v1h, Snord87, Gm37702, Terf1, Mcm3, ENSMUSG00000102766, Fam135a, Gm37580, Gm37909, Cracdl, Gm37347, Slc67a2, Nck2, ENSMUSG00000084817, Gm8357, Gm17767, Gm37242,
Akap19, Gm36955, Ppil3, Nif3l1, Ndufb3, Hycc2, Flacc1, Tmem237, ENSMUSG00000097573, Bmpr2, Abi2, Creb1, Mettl21a, Gm28982, Gm28845, Acadl, ENSMUSG00000099707, ENSMUSG00000094050, ENSMUSG00000102721, A630001G21Rik, Mir8096, Dgkd, Gm19582, Usp40, Kif1a,
Gm18666, St8sia4, ENSMUSG00000089169, Kdsr, Dsel, Nifk, Ddx18, Rab3gap1, Mcm6, Gm25549, ENSMUSG00000089256, F730311O21Rik, Snrpe, Elf3, Kif21b, ENSMUSG00000104291, Gm37423, Gm34816, Cfh, Edem3, 2810414N06Rik, Shcbp1l, Teddm1a, Gm38352, Gm9530,
Tdrd5, ENSMUSG00000103705, Mrps14, Gm37653, Pigc, Gm38304, Scyl3, Nme7, Blzf1, Sft2d2, Mir6347, Gm26110, Fcer1g, Adamts4, ENSMUSG00000103983, Usf1, Slamf1, ENSMUSG00000104351, Ifi213, Ifi208, Gm7871, Or6k14, Cep170, Gm15423, Gm37463,
ENSMUSG00000102432, Gm37306, Adss2, Smyd3, Cnih3, Degs1, Rpl21-ps1, 4930488B22Rik, Gm37272, Rps6kc1, Gm37168, Rcor3, Mir29c, Cd46, Gm24726, ENSMUSG00000111165, Gm48843, Adgrg6, ENSMUSG00000111888, Gm26581, Epb41l2, Gm48486, Mfsd4b3-ps, Gm48670, Gm47392,
Gm26257, Nus1, Gm20597, LOC100504180, Gcc2, ENSMUSG00000077090, Unc5b, Adamts14, D830039M14Rik, Cabcoco1, Gm46234, Cabin1, Lss, ENSMUSG00000112662, ENSMUSG00000064317, ENSMUSG00000112652, Pdxk, Cdc34, Palm, Gm48495, Wdr18, Tmem259, Dazap1, Adat3, Scamp4,
Sf3a2, Plekhj1, Slc41a2, Fhl4, Tmem263, Gm38575, Abtb3, Ikbip, Apaf1, Cdk17, Amdhd1, 4933408J17Rik, Mir7211, Pawr, ENSMUSG00000088553, Phlda1, ENSMUSG00000112722, Cnot2, Gm31593, Yeats4, Gm48772, ENSMUSG00000112796, Nup107, ENSMUSG00000112470, ENSMUSG00000112402,
Llph, Gm47839, Avil, Pip4k2c, Gm52965, Gm23182, ENSMUSG00000081208, Sfi1, Gm12735, Pik3ip1, Gm12592, Limk2, Pla2g3, Selenom, Sec14l2, Tbc1d10a, Nf2, Nipsnap1, Gas2l1, Ppia, Nacad, Etaa1, ENSMUSG00000086468, Actr2, Gm12034,
Fam161a, Usp34, Mtif2, Rps27a, Clhc1, Stc2, Mpg, Nprl3, Tlx3, Gm12116, ENSMUSG00000085090, Rnf145, Ebf1, Gm37695, Cyfip2, Zfp62, Rnf130, Mrnip, Mgat4b, Ltc4s, Gm12205, Hint1, Faxdc2, 4930438A08Rik, Btnl10,
H2bc27, Wnt9a, Zfp867, Rasd1, Llgl1, Flii, ENSMUSG00000080912, Slc25a35, Aurkb, Snord118, Gm12306, 9130213A22Rik, Slc35g3, Slc2a4, Dlg4, Mgl2, Gm12311, Clec10a, Mis12, Srr, Smg6, Mir22, Scarf1, Gm45027, Abhd15,
Traf4, Mir7653, Slc13a2, Gm11195, Ccnq, Myo1d, Lig3, Gm11423, Unc45bos, Rasl10b, Mmp28, Wfdc18, Wfdc21, Ddx52, Myo19, Pigw, Gdpd1, Gm11479, Ska2, Prr11, ENSMUSG00000098925, ENSMUSG00000105115, Septin4, Gm11505, Lpo,
Vezf1, Akap1, Pctp, Tmem100, Luc7l3, Hoxb9, Gm11573, Tbx21, Gm11572, Pip4k2b, Mir8102, Csf3, Kcnh4, Cntnap1, Ccr10, Tmem106a, Nmt1, Kansl1, Cdc27, Gm11640, Map3k3, Nol11, Helz, ENSMUSG00000059706, Vcf1,
Hid1, Mif4gd, Slc25a19, Dcxr, Fasn, Gm48001, Sf3b6, Wdr35, Nbas, Trib2, ENSMUSG00000097580, ENSMUSG00000113745, Gm47713, Cmpk2, Bcap29, ENSMUSG00000092931, Gm48237, Etv1, Arl4aos, ENSMUSG00000064489, Gm47552, Sptssa, ENSMUSG00000096349, Snx6, Mbip,
Foxa1, Fancm, Gm47870, ENSMUSG00000113228, Nemf, Arf6, ENSMUSG00000052673, L2hgdh, Dmac2l, Sav1, Trim9, ENSMUSG00000112945, Gm48847, Actr10, Gm47556, Hspa2, 4930426I24Rik, Plekhg3, Mir5135, Fut8, Erh, Slc39a9, Gm47681, Acot6, Dnal1,
ENSMUSG00000113052, ENSMUSG00000091942, Slirp, ENSMUSG00000079036, Cep128, Gm47567, Zc3h14, ENSMUSG00000113102, Eml5, Ttc8, Foxn3, Gm26839, Nrde2, Trip11, ENSMUSG00000093579, Rin3, Btbd7, Serpina3a, Gm47650, Evl, Yy1, Gm34220, Gm15996, ENSMUSG00000113926, Mir203,
ENSMUSG00000097476, Btbd6, Gm37838, ENSMUSG00000104452, Ighv8-9, ENSMUSG00000104593, ENSMUSG00000106599, ENSMUSG00000091087, Gdi2, Calml3, Gm48374, Gpr137b, Gng4, Psma2, Mrpl32, ENSMUSG00000113432, Vps41, Zkscan3, H4c12, H4c17, ENSMUSG00000105256, Gm11292, Zfp322a, ENSMUSG00000104750, H4c6,
H2bc7, H2ac7, ENSMUSG00000105924, H2bc4, H2ac6, ENSMUSG00000104997, H3c3, H2bc3, H2ac5-ps, ENSMUSG00000106595, H4c2, ENSMUSG00000075029, Slc17a4, Dusp22, Serpinb6b, Fars2, Lyrm4, F13a1, Gm29458, ENSMUSG00000114828, Dsp, ENSMUSG00000103789, Gm47061, ENSMUSG00000114585, Cd83,
ENSMUSG00000113492, Rnf144b, Fam120a, Shc3, Uimc1, Pdlim7, Dapk1, Gm47424, Zfp708, Zfp65, Ndufs6, Cep72, Tmem167, Xrcc4, Mtx3, ENSMUSG00000093106, Gm32351, Zbed3, Gm19108, Cwc27, Srek1ip1, Gm24527, Kif2a, Gm48533, Gm15322,
Snx18, Arl15, Itga1, Gm49395, Emb, 1700074H08Rik, ENSMUSG00000114586, Saysd1, Nudt13, Camk2g, Gm30108, Pde12, ENSMUSG00000096052, Mir7672, Dcp1a, Rft1, Ercc6, Ccser2, Ear10, Gm49101, Gm17173, ENSMUSG00000115275, ENSMUSG00000086124, Gm49189, Tlr11,
Klhl33, Tmem253, Chd8, Trav6n-6, Gm23596, Cpap, Kpna3, Spryd7, Neil2, Clu, Ppp3cc, Fndc3a, Gm49165, Naa16, Mtrf1, ENSMUSG00000093684, Klf5, Obi1, Gm36107, Il7r, Gm10389, Mtmr12, Ank, Otulinl, Gm49283,
Cox6c, Rrm2b, ENSMUSG00000115249, ENSMUSG00000115009, ENSMUSG00000097232, Samd12, Mtbp, Tbc1d31, Gm7691, Gm7708, ENSMUSG00000100880, ENSMUSG00000116380, Gm28069, Oplah, Exosc4, Cyc1, Scrt1, Slc39a4, Lgals1, Pick1, Gm49486, Kdelr3, ENSMUSG00000105167, Gm49476, Septin3,
Tcf20, Phf21b, Cdpf1, Mapk11, Alg10, Mir7648, Cpne8, Rapgef3os1, Hdac7, Wnt1, Troap, Gm34284, ENSMUSG00000090500, Gm49494, Slc11a2, Tfcp2, Smagp, Tns2, Espl1, Gm49479, Sp7, Sp1, Tarbp2, ENSMUSG00000052414, Atf7,
Atp5mc2, Mir688, Gpr84, Tnfrsf17, Mrtfb, Tango2, Gnb1l, Rtl10, Klhl24, Gm49607, Fetub, Eif4a2, C730014E05Rik, Gm31814, Ccdc50, Atp13a4, Bex6, Fyttd1, Rubcn, Dtx3l, B4galt4, Igsf11, Usf3, Cd200r1, Cd200,
Gm15638, ENSMUSG00000095977, Alcam, Gm37458, Ftdc2, Arl13b, Pros1, 4930453N24Rik, Chmp2b, Mrpl39, Adamts1, ENSMUSG00000116536, Eva1c, Gm15965, Mrps6, Slc5a3, Gm49711, 1700029J03Rik, Gm49928, ENSMUSG00000116838, ENSMUSG00000076038, Cep43, Mas1, Sod2, Gm5165,
Zfp160, ENSMUSG00000116768, Zfp54, Zfp53, Zfp40, Flywch1, Gm16275, Flywch2, Prss27, Ccnf, Nherf2, Noxo1, Gfer, Ube2i, Chtf18, Rpusd1, Haghl, Rhot2, Wfikkn1, Fam234a, Bak1, Itpr3, Lemd2, Gm49741, Rps10,
ENSMUSG00000087387, Gm49804, ENSMUSG00000087693, Ppil1, Gm50068, Mtch1, ENSMUSG00000086534, Gm50019, Gm50244, Pknox1, ENSMUSG00000093323, Gm50455, ENSMUSG00000097305, Cd320, Tapbp, Gm19412, ENSMUSG00000092512, AA388235, Tap1, Psmb9, Tap2, Gm20496, Pbx2, Gpsm3, D17H6S53E,
Gm20522, Vars2, Nrm, ENSMUSG00000106106, Clic5, Mrps18a, Dnph1, Cul9, Tomm6, Tomm6os, Frs3, Gm21981, Mdfi, Gm49947, Treml2, Nfya, Oard1, Hdgfl2, Ndufa11, Vmac, Dus3l, Rfx2, Mllt1, Tnfsf9, Gm46575,
Nudt12, Rab31, Gm20703, Gm16519, Gm18738, Birc6, Rasgrp3, Heatr5b, Prkd3, ENSMUSG00000117393, ENSMUSG00000095035, Epcam, ENSMUSG00000117395, Gm34804, Kif5b, ENSMUSG00000092097, Esco1, Ss18, Rnf125, Zfp24, Slc39a6, Tpgs2, AW554918, Epb41l4aos, Gm23639,
Egr1, Gm15334, Gm15336, ENSMUSG00000117411, Commd10, ENSMUSG00000117588, Dmxl1, Gramd2b, Phax, Aldh7a1, Gm50126, Dym, Smad7, Gm20544, ENSMUSG00000118004, Hdhd2, Ark2n, ENSMUSG00000056682, Haus1, Galr1, Timm21, Fbxo15, Tesmin, Unc93b1, Ccs,
Ccdc87, Dpp3, Klc2, ENSMUSG00000117710, Snx32, Sipa1, Scyl1, Macrod1, Gm17227, Spindoc, Bscl2, Eml3, Rom1, Tut1, Rab3il1, Ms4a14, Ms4a4a, Ms4a6b, Mpeg1, Zfand5, Cemip2, Plpp6, Spata6l, Gm50425, Prkg1,
Ankrd22, ENSMUSG00000098742, ENSMUSG00000117990, A330032B11Rik, ENSMUSG00000089397, Gm16027, Lcor, Rrp12, Pgam1, 4933403J19Rik, Hps6, Ldb1, Actr1a, Sufu, Cnnm2, Mir8090, Pdcd4, Zdhhc6, Vti1a, Dclre1a, Nhlrc2, Ablim1, Eno4, Camk1d, Nudt5,
Cdc123, Ankrd16, Pter, Mllt10, Abi1, Gm38383, Pnpla7, Mrpl41, Pmpca, Entr1, Snora17, Mymk, Gm13393, Coq4, Trub2, Odf2, Tbc1d13, Gm14471, Ass1, Plpp7, Cdk9, Mir2861, Mir3960, Gm13537, Gsn,
Glt6d2, Ggta1, Gm35202, Ttll11, Ptgs1, Gm27197, Lhx2, Gm13584, Psmb7, Wdr38, ENSMUSG00000085755, ENSMUSG00000085357, Rbm43, Nmi, Acvr1, Upp2, Atf2, ENSMUSG00000089015, Cwc22, Btbd18, Ddb2, Arhgap1, Zfp408, Ambra1, Accs,
Gm13889, ENSMUSG00000075020, Traf6, ENSMUSG00000085110, Ldlrad3, Apip, Pdhx, Ehf, ENSMUSG00000083495, ENSMUSG00000076233, Lmo2, ENSMUSG00000099470, Spred1, Srp14, Gm28042, Jmjd7, Ppip5k1, Shf, Slc30a4, ENSMUSG00000087015, Spef1, Cdc25b, Bmp2, Tasp1, Gm26165,
Gm11688, ENSMUSG00000083014, Acss1, E130215H24Rik, Nsfl1c, 6820408C15Rik, Zcchc3, ENSMUSG00000093306, Tspyl3, Kif3b, Zfp341, ENSMUSG00000097602, ENSMUSG00000084897, Itch, Gm37790, Ppp1r16b, Dhx35, Srsf6, Pltp, Pcif1, ENSMUSG00000093063, Prex1, Gm23201, ENSMUSG00000077698, Rnf114,
Gm14326, Zfp971, Lsm14b, Arfgap1, Zfp512b, Gm16685, Sirpd, ENSMUSG00000082766, Hps3, Ect2, 1700125G22Rik, Bbs12, Spry1, Gm37199, Setd7, Maml3, Gm30292, Gm20750, Spart, P2ry13, Sucnr1, Gm24382, Gm36985, Kpna4, Fnip2,
Ppid, Etfdh, 4930579G24Rik, Asic5, Gm43348, Btf3-ps12, Dclk2, Etv3l, Hdgf, Sema4a, Fdps, Entrep3, ENSMUSG00000086718, Efna1, Ilf2, Gm42674, S100a10, Gm22301, Mir8099-1, Gm43436, Plekho1, Vps45, Sf3b4, ENSMUSG00000097204, H2ac19,
ENSMUSG00000106587, Polr3gl, Ankrd34a, Gdap2, Wdr3, Tent5c, Dennd2c, Trim33, ENSMUSG00000085754, Gm29560, ENSMUSG00000074344, Gm43233, Eps8l3, ENSMUSG00000089664, Gnat2, Gpr61, Amigo1, Rtca, Cnn3, Gm42928, ENSMUSG00000057359, Mir760, ENSMUSG00000105057, Gm43568, Pde5a,
Egf, Pla2g12a, Gm22322, Bdh2, Gbp7, Gm24457, Gm42704, Adgrl2, Gm43573, ENSMUSG00000084343, Miga1, Zzz3, ENSMUSG00000106024, Msh4, Rabggtb, ENSMUSG00000065463, Tmem68, Tgs1, Plag1, Chchd7, Bpnt2, ENSMUSG00000085558, Ndufaf6, Ints8, Ifnk,
Smu1, Clta, Aldh1b1, Nans, Tbc1d2, Msantd3, Rnf20, Musk, Mir3095, Ptgr1, Hsdl2, Orm1, Whrn, Cdk5rap2, Megf9, ENSMUSG00000087540, Fggy, Dock7, Dnajc6, Slc35d1, Pars2, Ttc4, Cpt2, Zfyve9, Kti12,
Rad54l, ENSMUSG00000028698, Dmap1, Cdc20, Tmem125, Slc2a1, Gm12898, Ybx1, Gm37817, Ppih, Nfyc, Exo5, Smap2, Zmpste24, Ppie, ENSMUSG00000087307, Mycbp, Utp11, Yrdc, 1110065P20Rik, Eva1b, Ago1, Zmym6, Tmem54, Marcksl1,
Trnau1ap, Rpa2, Fam76a, Fgr, Map3k6, Nr0b2, Hmgn2, Zpld2, Selenon, Tmem50a, Cnr2, Gale, Pithd1, Hp1bp3, ENSMUSG00000078519, Kif17, Pla2g5, Aldh4a1, ENSMUSG00000093180, Dnajc16, Fbxo44, Fbxo2, Exosc10, Pex14, Gm13090,
ENSMUSG00000090057, Tnfrsf14, Sdf4, Tnfrsf4, Gm43728, Crot, ENSMUSG00000099209, Gm37153, Tmem243, Rsbn1l, Kmt2e, ENSMUSG00000105987, Tomm7, Fastk, Tmub1, ENSMUSG00000105858, Actr3b, Nom1, ENSMUSG00000085099, Khk, Slc30a3, Dnajc5g, Gm43659, Prr14l, Nelfa,
Mir7036b, Lrpap1, Tada2b, Cfap184, Wfs1, Zbtb49, Lyar, Tmem128, Rab28, ENSMUSG00000107259, Cd38, Lap3, Lcorl, Ppargc1a, Gm43177, ENSMUSG00000088646, Pgm2, Gm42564, Klhl5, Ube2k, 1700126H18Rik, Nsun7, Gm18345, Tmem165, Nmu,
Gm34648, Ambn, Rufy3, Mkrn1-ps1, Rassf6, Ppbp, ENSMUSG00000088075, Naaa, Cxcl9, ENSMUSG00000105801, Hsd17b13, Gbp11, Gm22557, Gm43592, Dr1, Idua, ENSMUSG00000072762, Ankle2, ENSMUSG00000104970, Ssh1, ENSMUSG00000086054, Hnf1aos2, Dynll1, ENSMUSG00000086368, Srsf9,
Sirt4, Cit, Pebp1, Gm15727, ENSMUSG00000082365, Tbx3, Plbd2, Drc10, Tpcn1, Oas1g, Rpl6, Gm26205, Tctn1, Anapc7, Anapc5, Zcchc8, Snrnp35, Sumf2, Chchd2, ENSMUSG00000080473, Por, Gm16061, Hspb1, 4933404O12Rik, Trim56,
Srrt, Gigyf1, Nxpe5, Trappc14, 6330418K02Rik, Zfp68, Gm42815, Card11, Sdk1, Zfp12, Smurf1, Arpc1a, Gtf3a, Gm43332, Gm43598, Tac1, Phf14, Tmem168, Cav1, Lsm8, ENSMUSG00000106874, Gm5302, Gm43029, Tnpo3, Zc3hc1,
Plxna4os1, Cyren, Clec2l, Slc37a3, Dennd2a, Adck2, Mrps33, Tas2r108, Trbv13-1, Zfp862-ps, ENSMUSG00000108117, ENSMUSG00000107943, Gm6559, Hoxa4, ENSMUSG00000098538, Gm15573, Avl9, Vmn1r4, Eif2ak3, Gm23346, Cd8a, Rnf103, Immt, Gm44771, Polr1a,
Ptcd3, Atoh8, Vamp8, Kcmf1, Cd207, Zfp638, Gm44012, Rab11fip5, Anxa4, Sec61a1, Gm44430, Slc41a3, ENSMUSG00000094510, Gm20705, Itpr1, Gm43964, Mir7043, Lrtm2, Adipor2, Fbxl14, Bid, Tuba8, Ptms, ENSMUSG00000055818, Ndufa9,
Rad51ap1, Tulp3, Gm26770, Clec2i, Klrd1, Gm44238, Apold1, ENSMUSG00000071141, Plekha5, Ldhb, Cmas, Gm31108, Sspn, Ipo8, 2610017A05Rik, Dennd5b, Cnot3, ENSMUSG00000085039, Hspbp1, Kmt5c, Sbk3, C5ar1, Gm45508, Slc1a5, Calm3,
Foxa3, Dmwd, Eml2, Mir330, Rpl7a-ps8, Zfp180, Zfp108, Phldb3, Gm44970, ENSMUSG00000087371, Zfp974, Gm26891, Dyrk1b, Gm44710, Paf1, Med29, Zfp383, Zbtb32, Uba2, ENSMUSG00000093153, Pdcd5, Zfp976, Klk9, Klk1b1, Pold1,
Nr1h2, Napsa, Tmem86a, Gm45474, Ube3a, Mir6416, Mphosph10, Mcee, Tm2d3, 1810008I18Rik, Lins1, Gm44667, ENSMUSG00000108427, Gm44694, Aen, Ap3s2, ENSMUSG00000097699, Gm45206, Cib1, Gdpgp1, Ngrn, Sec11a, Whamm, 3110040N11Rik, Gm45845,
Gm45016, ENSMUSG00000030636, Hikeshi, ENSMUSG00000109037, Rsf1os1, Myo7a, Tsku, Wnt11, Gm45187, Gdpd5, ENSMUSG00000053360, Gm18959, Lipt2, Pgm2l1, Gm34821, Fchsd2, Arap1, ENSMUSG00000110239, Folr1, ENSMUSG00000093388, Stim1, Arfip2, ENSMUSG00000089847, Gm45799, Taf10,
Gvin1, ENSMUSG00000109749, Eif4g2, Far1, ENSMUSG00000084492, Rps15a, Ccp110, Gga2, Ubfd1, Ears2, Gm44663, Spn, Ctf2, Zfp668, ENSMUSG00000109137, Abraxas2, 9430038I01Rik, Adam8, Zfp941, Ifitm2, Gm45717, Mir210, Mrpl23, Slc67a1, Phlda2,
Tnfrsf22, Ppfia1, Mcoln1, Mir7654, Ankrd10, Mir7238, Arhgef7, Mcph1, Gm15346, ENSMUSG00000110148, Gm45237, Zfp703, Rnf122, Gm9951, Gm45566, Lonrf1, ENSMUSG00000081316, Gm5345, Slc7a2, Lrp2bp, Ankrd37, Acsl1, Cenpu, Galnt7, ENSMUSG00000110289,
Cbr4, Tma16, ENSMUSG00000087266, Sh2d4a, Ints10, Lpl, Homer3, Lsm4, Mpv17l2, Kcnn1, Mrpl34, Mir6769b, Fam32a, ENSMUSG00000093276, Mmaa, ENSMUSG00000094594, Or10k2, Trir, Zfp791, Itfg1, Phkb, Arl2bp, Gins3, Got2, Slc9a5,
Dpep2nb, Nfat5, Psmd7, Syce1l, Nudt7, Gcsh, Dnaaf1, Hsdl1, Slc7a5, ENSMUSG00000074052, Aprt, Trappc2l, Galns, Spire2, Mc1r, Gm15775, 2310022B05Rik, Ntpcr, Irf2bp2, Gm45805, Gm31718, Mir21c, Zfp1006, Pde4a, Carm1,
Dock6, Pigyl, Herpud2, Gm29642, Aplp2, Tmem218, Or8g54, Sc5d, Arhgef12, Abcg4, Bcl9l, Gm24166, Ift46, Scn2b, Gm24646, Pcsk7, Rnf214, Pts, Gm47077, Dmxl2, Ireb2, Fbxo22, Gm47175, Snupn, Scamp5,
Glce, Mir5133, Aagab, Iqch, Gm36033, Gm22145, Mir3109, ENSMUSG00000086399, Myo1e, Ccnb2, Sltm, ENSMUSG00000087744, Gm44503, Dnaaf4, Gm47795, Gm22830, Me1, A330041J22Rik, Nt5e, Zfp949, Gm26082, 4930524O08Rik, Mir6386, C78334, ENSMUSG00000100522,
Copb2, ENSMUSG00000051074, Gm2950, Armc8, Nck1, Trf, Alas1, Gm33564, Acy1, Pcbp4, Gm28959, 6430571L13Rik, ENSMUSG00000102300, Tusc2, Usp4, Wdr6, Ip6k2, Dhx30, Gm10030, ENSMUSG00000089718, Gm47950, Gm33460, Vill, Gm47043, Cx3cr1,
ENSMUSG00000111792, Rpl14, Gm47092, ENSMUSG00000111605, Lars2, Gm17020, Ccr2, Ccr5, Mir500, Pqbp1, Timm17b, Gm6787, Dynlt3, Slc25a14, Plac1, Rbmx, Fmr1, ENSMUSG00000098736, Mtmr1, Dkc1, Pola1, Eif2s3x, Igbp1, Pdzd11, Kif4,
ENSMUSG00000081004, Magt1, Cstf2, Armcx1, Tceal9, Tceal1, Gm8199, Alg13, ENSMUSG00000082423, Ribc1, Smc1a, Iqsec2, Kdm5c, Ubqln2, Nbdy, ENSMUSG00000109128, Rps6ka3, Pdha1, Zrsr2, Gemin8, Hccs, Gm15246, Asmt, Eif2s3y, ENSMUSG00000101059,
Xkr4, Rgs20, Gm29570, Paqr8, 6720483E21Rik, Gm20954, Gm26418, Gm10222, Gm28439, Gm28437, Gm28438, Imp4, Vma22, 1110002O04Rik, Cnnm3, Ankrd23, Sema4c, ENSMUSG00000087589, Gm37506, Unc50, Coa5, ENSMUSG00000102650, ENSMUSG00000102984, Aff3, Lonrf2,
ENSMUSG00000097083, ENSMUSG00000102985, Il1r2, ENSMUSG00000101395, Gm31812, Mfsd6, Gm18800, 4930444A19Rik, Sf3b1, Gm8292, Kctd18, ENSMUSG00000077345, Gm26293, Gm37121, Gm28981, Smarcal1, Rnf25, Stk36, Prkag3, Cryba2, Gmppa, Acsl3, Utp14b, Wdfy1, Gm37262,
Gm15433, Gm16092, Gm7592, Gm55258, Spata3, Pde6d, Cops7b, Neu2, Scarna6, Gm5832, Trpm8, 1700067G17Rik, Ramp1, ENSMUSG00000100253, Hes6, Per2, Ankmy1, Rnpepl1, 5033417F24Rik, Aqp12, Gm7889, 4930440C22Rik, Gm29011, Rnf152, Gm17634,
Gm37779, ENSMUSG00000054006, Serpinb10, Gm28466, Dbi, 3110009E18Rik, Steap3, Insig2, Gm37174, Gpr39, Mgat5, Gm38248, Gm37868, Cxcr4, Gm28857, Elk4, Klhdc8a, Plekha6, ENSMUSG00000077846, Gm26642, Gm28277, Camsap2, Gm18553, Zbtb41, Aspm,
B3galt2, Gm37775, ENSMUSG00000100357, Lamc2, Gm28286, Ier5, Mr1, Xpr1, Gm5532, Qsox1, ENSMUSG00000103771, Fam20b, Cryzl2, Gm37115, Gm37212, Gm37215, Gm50452, Snord80, ENSMUSG00000105780, Tnfsf18, 2810442N19Rik, Gorab, ENSMUSG00000103383, Gm7626, ENSMUSG00000103400,
ENSMUSG00000088246, Aldh9a1, Usp21, Dedd, Klhdc9, Alyref2, ENSMUSG00000091993, Cd48, ENSMUSG00000103083, Gm37010, Vangl2, Pex19, Pigm, Apcs, Ifi202b, Or6k6, Kmo, Exo1, ENSMUSG00000084749, Hnrnpu, Psen2, ENSMUSG00000055676, Gm5533, Gm37177, Gm38332

Transcription factor: Atf3 (activating transcription factor 3)
